negative regulation of immune system process
Homo sapiens, miEAA, miRPathDB GO Biological process mature

microRNAs (19):
hsa-miR-423-5p, hsa-miR-21-5p, hsa-miR-3191-5p, hsa-miR-126-3p, hsa-miR-495-3p, hsa-miR-146a-5p, hsa-miR-205-5p, hsa-miR-106a-5p, hsa-miR-378a-3p, hsa-miR-574-3p, hsa-miR-29a-3p, hsa-miR-29b-3p, hsa-miR-27a-3p, hsa-miR-4678, hsa-miR-27a-5p, hsa-miR-130a-3p, hsa-miR-155-5p, hsa-miR-451a, hsa-miR-605-3p
